Adrenogenital Syndrome
Homo sapiens, Harmonizome dataset DisGeNET Gene-Disease Associations

Adrenogenital syndrome is also known as congenital adrenal hyperplasia, which results from disorders of steroid hormone production in the adrenal glands leading to a deficiency of cortisol. The pituitary gland reacts by increased secretion of corticotropin, which in turn causes the adrenal glands to overproduce certain intermediary hormones which have testosterone-like effects. (Human Phenotype Ontology, HP_0000840)

Link: https://www.disgenet.org/browser/0/1/0/C0302280
Set type: disease
Association: gene-disease associations curated from genetic association studies
Measurement: genetic association by data aggregation from genome-wide association and other genetic association studies

Genes (16):
- EYS (EGF-like photoreceptor maintenance factor)
- PROP1 (PROP paired-like homeobox 1)
- HSD3B2 (hydroxy-delta-5-steroid dehydrogenase, 3 beta- and steroid delta-isomerase 2)
- STAR (steroidogenic acute regulatory protein)
- SERPINA1 (serpin family A member 1)
- TGM5 (transglutaminase 5)
- OTOA (otoancorin)
- HADHA (hydroxyacyl-CoA dehydrogenase trifunctional multienzyme complex subunit alpha)
- CYP17A1 (cytochrome P450 family 17 subfamily A member 1)
- VWF (von Willebrand factor)
- SCO2 (synthesis of cytochrome C oxidase 2)
- ACADVL (acyl-CoA dehydrogenase very long chain)
- POR (cytochrome p450 oxidoreductase)
- CYP21A2 (cytochrome P450 family 21 subfamily A member 2)
- ATP7B (ATPase copper transporting beta)
- CYP11B1 (cytochrome P450 family 11 subfamily B member 1)
